Organism: Homo sapiens
Source: ChEA3 tissue library, pancreas
Content: genes co-expressed with the factor in samples of this tissue

Co-expressed genes (300):
DMRTA2, MAGEA1, AQP3, PGLYRP3, GAGE12F, GAGE12G, MAGEA3, CSAG2, S100A2, RP11-568A7.1, CYCSP6, OR5B21, SPANXC, IGKV1OR-3, SERPINB13, SACK1C, PTPRQ, RP11-259P6.3, MAGEA6, RP11-680G24.1, OTOP3, NECTIN1, EN1, KRT5, MAGEA2,
CNOT6LP1, RP11-799D4.1, HBEGF, HCAR2, ADAMTS20, FST, SOX7, CAPNS2, LPXN, FOSB, CLDN17, AC114812.5, CELSR2, PIWIL1, KRT17P3, MROH2A, RAET1G, FXYD3, MAPK6P4, HAS3, TP63, SOX15, AC087762.1, KRT76, PAX3,
GJB4, ZNF750, GBP6, NKX1-2, CLCA4, RAET1E, PRDM13, KLK13, FAM181A, ARB2BP, TINAGL1, SEMA5B, FAT2, CNTN2, CEACAM6, SPRR1A, ST6GALNAC2, ATP5MC1P6, UGT1A2P, ATP5F1AP1, DEFB126, PADI3, FBXW10B, PCSK9, HCAR3,
KRT127P, NRARP, GJB5, AADACP1, MICALL1, RP11-666O2.4, OR7E91P, MAGEC1, DTX4, SLC6A5, RP11-157E21.2, TBC1D2, SH3BP1, ESRRAP1, WNT7A, LHX5, GARIN5A, CDH3, NHLH2, GSX2, SLC1A3, KRT31, OR7E4P, HR, BLCAP,
RFX4, POU3F2, LBX1, ULBP2, BMS1P13, KRT90P, DYNLL1P6, RP11-64D22.5, CEACAMP1, RP11-179D22.1, POU3F3, UNCX, HOXD3, POU3F4, CRB2, CLDN8, IL36RN, NCAN, SMC1B, SLC44A5, RP11-385D13.1, PTAFR, RP11-176H8.3, KLK9, LRRC8A,
NHSL3, SOX3, DBX1, NEUROD4, SLC37A2, SERPINB3, IL33R, DAZ2, KRT7, DMRT3, CTC-518B2.8, WDR72, HES5, CH507-42P11.8, LPCAT3, PORCN, HOXD4, DAZ1, KRT77, AC006026.12, RP11-702F3.2, FAM86B3P, SCDP1, CALML3, KRT19P3,
NOTCH1, AJUBA, AACSP1, EFNB1, DGKZP1, RP11-15E1.6, EYA2, DSC3, HLA-G, ACSL3, ABO, DPYSL5, ZNF219, DHCR24, RP11-196D18.2, TRIM29, HOXA10, RP11-493E3.2, SOX13, SPATA19, SFN, HLA-U, TGM1, ARK2C, PCDH19,
RASSF10, OTP, GABRA3, CTD-2135J3.4, FASN, RP11-244K5.6, NLRP3P1, VANGL2, ALG1L1P, TBX6, SLC9A1, SOX1, GJB3, STRIP2, TFAP2B, FGFBP1, KRT4, WNT3A, ERAP2, TPBG, RP11-284H12.1, NEFL, UGT1A10, CAMKV, OVOL1,
MAGEC2, SLC5A12, KRT17P6, RPS20P25, CFHR3, MPZL2, ADARB2, IL1B, ABCD1P4, HNRNPA1P33, AC009336.19, ANXA8L1, RPRM, CBARP, OR7E99P, CSTA, USH1G, SREBF1, GPR153, HOXD1, SDR16C5, GPR87, RHBDL3, IL1RAP, CLCA2,
SRGAP3, BCAM, CTB-47B8.5, PEDS1-UBE2V1, PLXNA1, MED15P8, PROM2, CBX4, H2BP2, AC113404.1, ANXA8, MARK2P11, NIPAL4, ACTG1P20, CLSTN1, SSX2B, ABCA12, KCNJ18, SDK2, CA9, TUBB8P4, GAREM2, ACSM4, NBPF17P, SPANXB1,
PTPRS, RP11-989E6.13, DUSP10, EVX1, KRT17, CPS1, RXRA, POLD2P1, TNPO1P2, SLC2A9, ADGRB2, CCDC60, PPDPFL, SLC2A1, RP11-216N14.5, P2RY2, SHANK2, STMN4, RNF44, NEUROG1, SERINC2, MTCO3P38, ACTP1, FNDC10, MTND5P13,
FAR2P1, MOCOS, CCT7P1, ANO1, FAM131B, UNC93B6, THSD4, HCAR1, EPPK1, PHYHD1, KRT42P, SAGE1, RP11-555K2.1, CTD-2228K2.1, LINC00431, RP11-555K2.2, IGHVII-44-2, CNTFR, AQP7P2, AC002486.2, AGRN, CELSR1, TSKU, CABP2, MTND4P22

Transcription factor: PAX7 (paired box 7)
